Kinase: PHKG2 (phosphorylase kinase catalytic subunit gamma 2)
Organism: Homo sapiens
Source: KEA3, prePPI library
Content: binding partners predicted by PrePPI

Interacting proteins (929):
AAAS, AAK1, ABL1, ABL2, ABTB2, ACACA, ACAP1, ACAP2, ACBD6, ACO2, ACVR1B, ACVR1C, ACVR2A, ACVR2B, ACVRL1, ADCK2, ADCK5, ADIPOQ, ADRA1B, ADRB3, ADRM1, AGAP1, AGAP5, AGL, AIFM3,
AKR1A1, AKT1, AKT2, AKT3, ALDOA, ALG1, ALG12, ALK, AMHR2, ANKK1, ANKRD34B, ANKRD37, ANKRD54, ANKRD65, ANKS3, ANKS4B, ANKZF1, ARAF, ARHGEF18, ARPP19, ARRDC1, ASB10, ASB6, ASB8, ATAD3A,
ATAD3C, ATF4, ATG16L1, ATG16L2, ATP5F1C, ATP6V0B, ATP6V0C, ATP6V0D1, ATP6V1F, AUP1, AURKA, AURKB, AURKC, AXL, B3GAT3, B3GNT8, B4GALT7, B4GAT1, BAD, BBS1, BBS2, BCKDK, BLK, BMPR1B, BMPR2,
BMX, BRAF, BRD9, BRSK2, BTK, BUB1, BUB1B, BZW2, C1QTNF2, CABLES1, CABLES2, CACNA1A, CALML3, CAMK1, CAMK1D, CAMK1G, CAMK2A, CAMK2B, CAMK2D, CAMK2G, CAMK4, CAMKK1, CAMKK2, CAMKV, CAMTA2,
CASK, CCNA1, CCNA2, CCNB1, CCNB3, CCND1, CCND2, CCND3, CCNE1, CCNE2, CCNF, CCNG1, CCNK, CCNO, CCNP, CCNQ, CCNT1, CCNT2, CCNY, CCNYL1, CDC42BPA, CDC42BPB, CDC42BPG, CDC7, CDK1,
CDK10, CDK11A, CDK11B, CDK12, CDK13, CDK14, CDK15, CDK16, CDK18, CDK2, CDK20, CDK3, CDK4, CDK5, CDK5R1, CDK5R2, CDK6, CDK7, CDK8, CDK9, CDKL1, CDKL2, CDKL3, CDKL4, CDKL5,
CDKN1A, CDKN2A, CELF2, CELF3, CELF4, CENPV, CERCAM, CFAP251, CFAP70, CHEK1, CHEK2, CHID1, CHST13, CHUK, CIAO1, CILK1, CIT, CLASP1, CLIP3, CLK1, CLK2, CLK3, CLK4, CMAS, CNPPD1,
CNTD1, COBL, COLGALT1, COLGALT2, COMTD1, COQ8A, COQ8B, CORO1A, CORO1B, CORO1C, CORO7, COX4I1, COXFA4, CPS1, CSF1R, CSGALNACT1, CSGALNACT2, CSK, CSNK1A1, CSNK1A1L, CSNK1D, CSNK1E, CSNK1G1, CSNK1G2, CSNK1G3,
CSNK2A1, CSNK2A2, CSNK2A3, CSRP1, CTDP1, CUTC, CXXC1, DAPK1, DAPK2, DAPK3, DBNL, DCLK1, DCLK2, DCLK3, DDR1, DDR2, DEDD2, DENND5A, DGKZ, DHRS2, DHX37, DIPK1B, DIPK2A, DLAT, DLST,
DMPK, DNM2, DOK4, DRG1, DYNC2LI1, DYRK1A, DYRK1B, DYRK2, DYRK3, DYRK4, EDC4, EFCAB6, EFCAB7, EGFR, EIF2AK1, EIF2AK3, EIF2AK4, EIPR1, ENO1, ENO2, ENPP1, EP300, EPHA1, EPHA10, EPHA2,
EPHA3, EPHA4, EPHA5, EPHA6, EPHA8, EPHB2, EPHB3, EPHB4, EPHB6, EPM2A, ERBB2, ERBB3, ERBB4, ERN1, ERN2, EXT1, EXT2, FARSA, FASN, FBXW4, FDX2, FDXR, FES, FGFR1, FGFR2,
FGFR3, FGFR4, FGR, FKBP4, FLT1, FRK, FUT8, FYN, G6PC1, G6PC3, G6PD, GAA, GAK, GALNT2, GALT, GAPDH, GBA2, GBE1, GCK, GCN1, GFUS, GLYR1, GMDS, GNA11, GNA14,
GNAI2, GNAQ, GNAS, GNB1, GNB2, GNB3, GNB4, GNE, GNMT, GOT1, GPANK1, GPCPD1, GPI, GRB10, GRB2, GRK1, GRK2, GRK3, GRK4, GRK5, GRK6, GRK7, GSK3A, GSK3B, GTF3C5,
GUCY2C, GUCY2D, GUCY2F, GYG1, GYG2, GYS1, GYS2, H3-5, H3C1, HAUS2, HCK, HDAC1, HDAC4, HERC2, HIBADH, HIPK1, HIPK2, HIPK3, HIPK4, HIRA, HOXB1, HPS5, HS2ST1, IBTK, IDH3G,
IGF1R, IKBKB, IKBKE, IL6ST, ILK, INPPL1, INS, INSR, INSRR, INTS1, IRAK1, IRAK2, IRAK3, IRAK4, IRS1, IRS2, ISL1, ISYNA1, ITIH6, JAK1, JAK2, JAK3, KALRN, KAT8, KATNB1,
KIT, KSR1, KSR2, LALBA, LAMC1, LATS1, LATS2, LCK, LEP, LIMK1, LIMK2, LMTK1, LMTK2, LMTK3, LRRK1, LYN, MAD2L2, MADD, MAK, MAN2B1, MAN2B2, MAP2K1, MAP2K2, MAP2K3, MAP2K5,
MAP2K6, MAP2K7, MAP3K1, MAP3K10, MAP3K11, MAP3K12, MAP3K13, MAP3K14, MAP3K19, MAP3K2, MAP3K20, MAP3K21, MAP3K3, MAP3K4, MAP3K5, MAP3K6, MAP3K7, MAP3K8, MAP3K9, MAP4K1, MAP4K2, MAP4K3, MAP4K4, MAP4K5, MAPK1,
MAPK11, MAPK12, MAPK13, MAPK14, MAPK15, MAPK3, MAPK4, MAPK6, MAPK7, MAPK8, MAPK8IP1, MAPK8IP3, MAPK9, MAPKAP1, MAPKAPK2, MAPKAPK3, MAPKAPK5, MAPKBP1, MARK1, MARK2, MARK3, MARK4, MAST1, MAST2, MAST3,
MAST4, MASTL, MAT2B, MATK, MC4R, MDH2, ME3, MED23, MELK, MEPCE, MERTK, MGAM, MGAT1, MIB2, MINK1, MKNK1, MKNK2, MMS19, MOGS, MOK, MOS, MPDU1, MPPED1, MRPL1, MRPL23,
MRPL28, MRPL45, MTOR, MTPN, MUSK, MYC, MYLK, MYLK2, MYLK3, MYLK4, MYO3A, NANP, NANS, NBEAL2, NDST1, NDUFA2, NDUFA7, NDUFA8, NDUFA9, NDUFAB1, NDUFAF1, NDUFB9, NDUFS3, NDUFS4, NDUFS8,
NDUFV1, NDUFV2, NEK1, NEK10, NEK11, NEK2, NEK3, NEK4, NEK5, NEK6, NEK8, NEK9, NFKB2, NIM1K, NKIRAS2, NLK, NPEPPS, NPR1, NPR2, NRBP1, NRBP2, NRK, NSUN4, NTRK2, NTRK3,
NUAK1, NUAK2, NUDT12, ONECUT1, OSBPL1A, OSTF1, OXA1L, OXSR1, P4HTM, PAK1, PAK2, PAK3, PAK4, PAK5, PAK6, PASK, PBK, PC, PDGFRA, PDGFRB, PDK2, PDK3, PDPK1, PDPK2P, PDX1,
PEAK1, PEX10, PFAS, PFKFB1, PFKFB2, PFKFB3, PFKFB4, PFKL, PGAM2, PGP, PHACTR3, PHKA1, PHKA2, PHKB, PHKG1, PHKG2, PIK3CA, PIK3R4, PIM1, PIM2, PIM3, PIN1, PINK1, PKM, PKMYT1,
PKN1, PKN2, PKN3, PKNOX2, PLCG2, PLEK, PLEKHH3, PLEKHM1, PLK1, PLK2, PLK3, PLK4, PLK5, PLRG1, PMM1, PMM2, PNCK, PNPLA6, POC1A, POFUT2, POLDIP2, POMK, POP7, POTEF, PPARGC1A,
PPFIA4, PPFIBP2, PPIP5K1, PPIP5K2, PPP1CA, PPP1CB, PPP1CC, PPP1R12C, PPP1R16A, PPP1R1A, PPP1R2, PPP1R27, PPP1R2B, PPP1R2P1, PPP1R3B, PPP1R3C, PPP1R3D, PPP1R3E, PPWD1, PRAG1, PRDM16, PREB, PRKAA1, PRKAA2, PRKAB1,
PRKAB2, PRKACA, PRKACB, PRKACG, PRKAG1, PRKAG2, PRKAG3, PRKAR1B, PRKAR2A, PRKAR2B, PRKCA, PRKCB, PRKCD, PRKCE, PRKCG, PRKCH, PRKCI, PRKCQ, PRKCZ, PRKD1, PRKD2, PRKD3, PRKDC, PRKG1, PRKG2,
PRKX, PRKY, PRP4K, PRPF19, PSKH1, PSKH2, PSMD4, PTBP1, PTGES3, PTK2, PTK2B, PTK6, PTPN1, PUF60, PWP1, PWP2, PXK, PYGB, PYGL, PYGM, RAB40C, RAC2, RAC3, RAF1, RAPGEF3,
RBBP4, RBM10, RBM14, RBM42, RBP4, RBPMS, REPS1, RET, RHOA, RHOBTB2, RHOG, RIOK3, RIPK1, RIPK2, RIPK3, RND1, RNF126, RNF25, ROCK1, ROCK2, ROR1, ROS1, RPIA, RPL27A, RPS6KA1,
RPS6KA2, RPS6KA3, RPS6KA4, RPS6KA6, RPS6KB1, RPS6KB2, RPS6KC1, RPS6KL1, RSKR, RUNX1T1, RYK, SBK1, SBK2, SCAP, SCGN, SCO2, SCYL1, SCYL2, SCYL3, SDHAF2, SDHB, SDHC, SEC13, SEC61A1, SF3A1,
SFN, SGK1, SGK2, SGK3, SH2D1B, SH2D2A, SH2D3C, SH2D5, SH3GL1, SH3GLB2, SH3TC1, SHD, SIK1, SIK2, SIK3, SKIC8, SLC25A10, SLC25A12, SLC25A13, SLC25A24, SLC25A3, SLC2A8, SLC35D1, SLK, SMG5,
SMPD3, SMU1, SNCA, SNX1, SNX17, SORBS1, SPACA3, SPATA20, SPEG, SPG7, SPTAN1, SPTBN1, SRC, SRD5A3, SRMS, SRPK1, SRPK2, SRPRB, SRSF1, SSH3, ST13P4, STAT3, STIP1, STK11, STK16,
STK17B, STK24, STK25, STK3, STK31, STK32A, STK32B, STK32C, STK33, STK35, STK36, STK38, STK38L, STK39, STK4, STK40, STKLD1, STRADA, STRADB, STRAP, STRN4, STUB1, STX4, STXBP5L, STYK1,
SUGP1, SYK, TAF5, TAF5L, TAOK1, TAOK2, TAOK3, TBCK, TBK1, TBL1X, TBL1XR1, TBL1Y, TBL3, TCIRG1, TEC, TEK, TEP1, TESK1, TESK2, TEX14, TGFBR1, TGFBR2, THTPA, TIE1, TLK1,
TLK2, TNIK, TNK1, TNK2, TNNI3K, TNPO1, TNPO2, TNS1, TOMM34, TONSL, TP53, TP53RK, TPI1, TRAF2, TRAF7, TRIB1, TRIB2, TRIB3, TRIM28, TRIO, TSC2, TSLIG1, TSSK1B, TSSK2, TSSK3,
TSSK4, TSSK6, TTBK1, TTBK2, TTC13, TTC31, TTK, TUBG1, TXNRD1, TYK2, U2AF1L4, UBE3A, UBL7, UBR7, UHMK1, ULK1, ULK2, ULK3, ULK4, UQCC2, UQCR10, UQCRC1, UQCRFS1, UQCRH, USF1,
UST, UTP15, VARS1, VCP, VDAC2, VEGFB, VPS11, VPS9D1, VRK1, VRK2, VRK3, WDR1, WDR11, WDR12, WDR18, WDR19, WDR20, WDR24, WDR3, WDR31, WDR33, WDR43, WDR47, WDR5, WDR54,
WDR59, WDR5B, WDR6, WDR62, WDR7, WDR83, WDR86, WDTC1, WEE1, WEE2, WIPI2, WNK1, WNK2, WNK3, WNK4, WRAP73, XYLT2, YES1, YME1L1, YWHAB, YWHAE, YWHAG, YWHAQ, YWHAZ, ZAP70,
ZC3H15, ZEB2, ZFAND2B, ZMYND8
